microRNA family: miR-148-3p/152-3p
Species: Homo sapiens
Database: TargetScan Human 7.2
Method: predicted from conserved seed matches in 3' UTRs; 8mer sites are usually the strongest, then 7mer-m8 and 7mer-A1

Predicted targets whose best site is 7mer-a1 (92):
- PPARD (peroxisome proliferator activated receptor delta)
- CS (citrate synthase)
- TMEM127 (transmembrane protein 127)
- SBNO1 (strawberry notch homolog 1)
- LAMA4 (laminin subunit alpha 4)
- IL18BP (interleukin 18 binding protein)
- RAB10 (RAB10, member RAS oncogene family)
- UBXN1 (UBX domain protein 1)
- DPP9 (dipeptidyl peptidase 9)
- IPO5 (importin 5)
- ARHGAP20 (Rho GTPase activating protein 20)
- DGCR8 (DGCR8 microprocessor complex subunit)
- EXTL3 (exostosin like glycosyltransferase 3)
- SMARCD1 (SWI/SNF related BAF chromatin remodeling complex subunit D1)
- HSPA4L (heat shock protein family A (Hsp70) member 4 like)
- KPNA4 (karyopherin subunit alpha 4)
- TCF4 (transcription factor 4)
- CDK13 (cyclin dependent kinase 13)
- STT3A (STT3 oligosaccharyltransferase complex catalytic subunit A)
- ETNK1 (ethanolamine kinase 1)
- FLJ00418
- ZC3H12C (zinc finger CCCH-type containing 12C)
- DMRTA2 (DMRT like family A2)
- KDM7A (lysine demethylase 7A)
- CNOT7 (CCR4-NOT transcription complex subunit 7)
- KCND3 (potassium voltage-gated channel subfamily D member 3)
- CAPRIN1 (cell cycle associated protein 1)
- KPNA1 (karyopherin subunit alpha 1)
- AP1G1 (adaptor related protein complex 1 subunit gamma 1)
- STX11 (syntaxin 11)
- NR2E1 (nuclear receptor subfamily 2 group E member 1)
- FOXK2 (forkhead box K2)
- DNAJB4 (DnaJ heat shock protein family (Hsp40) member B4)
- CAMSAP2 (calmodulin regulated spectrin associated protein family member 2)
- VSNL1 (visinin like 1)
- LGALS8 (galectin 8)
- NFE2L1 (NFE2 like bZIP transcription factor 1)
- PSEN1 (presenilin 1)
- AMMECR1 (AMMECR nuclear protein 1)
- LNPEP (leucyl and cystinyl aminopeptidase)
- NOVA1 (NOVA alternative splicing regulator 1)
- CDKN1B (cyclin dependent kinase inhibitor 1B)
- BBX (BBX high mobility group box domain containing)
- SOBP (sine oculis binding protein homolog)
- DNAJC16 (DnaJ heat shock protein family (Hsp40) member C16)
- MACROH2A1 (macroH2A.1 histone)
- ZBTB7A (zinc finger and BTB domain containing 7A)
- SOCS3 (suppressor of cytokine signaling 3)
- CERS5 (ceramide synthase 5)
- FMNL3 (formin like 3)
- ABCB10 (ATP binding cassette subfamily B member 10)
- LRFN1 (leucine rich repeat and fibronectin type III domain containing 1)
- PPFIA2 (PPFI scaffold protein A2)
- CASZ1 (castor zinc finger 1)
- CALR (calreticulin)
- NCOR1 (nuclear receptor corepressor 1)
- WAPL (WAPL cohesin release factor)
- CEBPG (CCAAT enhancer binding protein gamma)
- UGT8 (UDP glycosyltransferase 8)
- STXBP5 (syntaxin binding protein 5)
- SOX5 (SRY-box transcription factor 5)
- SNX17 (sorting nexin 17)
- RFX7 (regulatory factor X7)
- BAZ2B (bromodomain adjacent to zinc finger domain 2B)
- ZBTB16 (zinc finger and BTB domain containing 16)
- USP47 (ubiquitin specific peptidase 47)
- PAQR9 (progestin and adipoQ receptor family member 9)
- ETV1 (ETS variant transcription factor 1)
- PIGG (phosphatidylinositol glycan anchor biosynthesis class G (EMM blood group))
- CDC25B (cell division cycle 25B)
- ADAM17 (ADAM metallopeptidase domain 17)
- DUSP1 (dual specificity phosphatase 1)
- EMX2 (empty spiracles homeobox 2)
- MECP2 (methyl-CpG binding protein 2)
- DRGX (dorsal root ganglia homeobox)
- VASH2 (vasohibin 2)
- PPP1R7 (protein phosphatase 1 regulatory subunit 7)
- TFRC (transferrin receptor)
- NUP43 (nucleoporin 43)
- FNBP1L (formin binding protein 1 like)
- PLPP3 (phospholipid phosphatase 3)
- PAN3 (poly(A) specific ribonuclease subunit PAN3)
- BCL2L2 (BCL2 like 2)
- MBOAT2 (membrane bound glycerophospholipid O-acyltransferase 2)
- LRP4 (LDL receptor related protein 4)
- BCL7B (BAF chromatin remodeling complex subunit BCL7B)
- PTPRA (protein tyrosine phosphatase receptor type A)
- EGFR (epidermal growth factor receptor)
- DLL4 (delta like canonical Notch ligand 4)
- ZNF804A (zinc finger protein 804A)
- ITGB8 (integrin subunit beta 8)
- EPHA8 (EPH receptor A8)

Predicted targets whose best site is 7mer-m8 (397):
RPS6KA5, SLC43A2, SMIM12, KDM2B, ARPP19, SH2B3, RBM24, RMND5A, LIN28A, MDGA2, TXNIP, ITGA9, GAP43, PTPN14, AC012215.1, CNR1, UHMK1, RNPEPL1, TFDP2, YPEL3, WASHC2A, CERS6, JMJD1C, MITF, TMSB4X,
SLC24A4, USP37, RALY, PREX1, PRKAG2, KCNJ6, NFYA, WDR47, AGFG1, FAM168B, PHF3, CHST1, ATG14, F3, SPTY2D1, FBXO28, SSBP3, RORA, TSPOAP1, TNFRSF1B, RYBP, AMER1, CSNK2A1, TSPAN31, VAV2,
ELMO1, ABL2, CDH20, MRPS25, ROBO2, DENND4C, PHAF1, PI4KA, NCKAP1, CAV2, ZNF784, ARHGAP21, ATXN3, MTMR9, TNRC6B, TBC1D8, SLC2A14, PCYT2, RBFOX2, MOSMO, ARID3A, FAM21D, ZBTB8A, CAMKK1, USP33,
ADAMTS18, DYNLL2, SLC25A44, ROCK1, TMSB10, FUBP1, CLOCK, CPD, NECTIN1, SMURF2, EML6, COL6A3, MAP2K1, WASHC2C, RAB24, TAF4B, MDM4, DCP2, SCML2, PDE4B, ARRDC3, KLF6, RICTOR, ADAMTS5, CEP63,
RORB, DHRS13, SLC5A3, C5orf24, PPP1CB, GAS1, SLC35F1, SLC7A11, NAP1L1, ADCY2, KLHL5, KIT, BEST1, PWWP3B, SRPK2, KLC2, FAM234A, RAI14, KLF4, MGAT5, MARCHF2, FBXO33, PTGES3, PRR15, MAP3K2,
CBX5, LTBP1, EDNRA, MLEC, PIK3CA, HDGF, ZBTB20, DDX6, ATG4D, ZNF704, SULF1, CEP55, KDM5A, RNF38, PTPRM, CNNM2, LYSMD3, SCN8A, TSPAN18, FRYL, GGA2, ORMDL1, DCUN1D3, SGMS1, FBN1,
MCM3AP, CHMP4B, BNIP5, TUBB6, ZNF618, CLVS2, SFMBT1, MTMR10, UGCG, SLITRK3, PTPRD, MTCL1, GJD2, CNOT6, PRR5L, SZRD1, ZFHX3, BRWD3, SMAD2, TRPS1, MAX, RUNX1T1, SLC45A3, WASL, NCAM1,
AC140061.12, ROBO1, AC068987.1, RXRA, FCHSD1, USP38, ZDHHC23, GRIN2A, EGR3, NOG, CDK8, SKP1, NUFIP2, LINC01619, CHD7, BMP3, TERF2, MGAT4A, PDE7A, RCC2, GMFB, ITPK1, PHIP, SOX11, ARK2N,
CHRNB2, CAMK2A, PLAA, RAB12, BAZ2A, DLL1, DNAJC18, DUSP16, MPPED2, MOCOS, KIAA1217, FAM43A, OSTF1, TIGD5, PLA2G15, SNX27, GDF6, UNC5D, SPRYD7, NCEH1, RAB35, DCP1A, RNF44, LCOR, ARAP2,
ELAPOR2, BCL7A, KLHL18, TMEM63B, ZFPM2, AKAP1, EFNB2, ULK3, WNT10B, NRDC, NCS1, STK38L, BTAF1, ESR1, TEAD1, SPIN1, LINC02898, PIGA, FBXO11, ACHE, FOSB, PHF20, STRADB, NAA15, NCOA1,
HAUS5, SECISBP2L, KCNQ4, SMIM17, ARHGEF17, POU4F2, NUDT3, DCUN1D4, SSR1, FLOT2, RLIM, FAM81A, EPS15, ETV3, FANCA, ZNF217, HSP90B1, SMAD5, ACVR2B, KANSL1, MYBL1, RTN4, MET, SLC13A2, TMEM164,
E2F3, SESN3, SNX2, PNRC2, E2F7, MDFIC, AGO3, ANK2, FOXF1, GRAMD1B, HMGB3, RPUSD1, GATAD2B, TENT2, TAF1D, HMGA2, SPRY3, UBE2D3, FAM184A, MOGS, MOB1B, RP11-1055B8.7, SYT1, CLCN3, PPP1R3B,
CHD9, CEP72, LIMD2, MED1, TENT5A, MTMR1, PICALM, B4GALT2, UBE2W, SIX4, FBN3, PRICKLE2, UBE2D1, PPP1R9A, NEURL1B, SIRT7, SNPH, LRCH1, SERPINE1, LDLR, CLCN6, LONRF3, ABCA1, RSBN1L, PRDM15,
PDIA3, EPB41L1, MYO9A, CCNA2, LMTK2, LRP8, GPCPD1, SLC2A3, ST8SIA3, ARFGEF1, CCDC85A, ETV5, PPARGC1B, MTA2, MSI2, SYNCRIP, KCNN3, MPP2, PODXL, CYB5R4, DUSP8, CADM1, FUT9, GABRA1, NEUROD1,
C6orf62, ZBTB18, PPARGC1A, RELCH, NLK, MIGA2, JPH3, PHACTR2, PPP1R12A, CCNK, TGFBRAP1, CCDC71, RAB14, RAB39B, HLF, POU3F2, ADAMTS19, SH3KBP1, DICER1, TSPYL1, ATP8A1, GLRX5, TAF4, MLLT6, MOSPD1,
UBE4B, COG5, MAP1B, SKIDA1, HIPK3, KDM6B, KIAA1549, NSD1, AQP11, MMP19, CAST, BCL2L13, ERLIN1, CPEB4, RALBP1, ARL8B, NGLY1, CHD1, MTSS2, PATL1, FIGN, ACVR1

Predicted targets whose best site is 8mer (312):
ABCB7 ABCD3 AC135178.1 ADAM10 ADAM22 ADAMTS15 ADGRB3 ADGRF5 AGO1 AGO4 AHDC1 AJUBA ALCAM ANKRD13A ANKRD52 AP4E1 ARF4 ARFIP1 ARHGEF12 ARL6IP1 ASPH ASPNAT ATP11A ATP2A2 ATP2B4
ATP6AP2 ATP7A ATXN1 ATXN7L1 B4GALT5 B4GALT6 BACH2 BARHL2 BCL2L11 BCLAF3 BHLHE41 BICC1 BNIP2 BRPF1 BTBD3 C1GALT1 C1orf35 C1orf50 CABP7 CAND1 CANX CBLB CCDC144A CCDC6 CCT6A
CDC14A CDH7 CDK14 CDK19 CDK5R1 CDK6 CFL2 CNIH4 CNTN4 COL2A1 COL4A1 CPT1A CSF1 CTSA CTTNBP2NL CUL5 CYTH3 DDAH1 DEDD DIPK2A DLG2 DMPK DMXL1 DNAJB12 DNMT1
DOCK6 DPYSL5 DSC2 DSTYK DYRK1A DYRK1B DYRK2 EIF4E3 ELAVL2 ELAVL4 ELF5 ENSG00000256825 ENTPD5 EOGT EPAS1 EPN2 ERBB3 ERRFI1 ESCO1 ESRRG EYA3 FAM161A FBXL19 FEZ2 FGF2
FMR1 FXR1 GADD45A GAPVD1 GPATCH8 GPM6A GPR137C GPR180 GRID2 GRIN2B GSR GTF2H1 HECW2 HIF1AN HLA-DQB1 HLA-DQB2 HOMER1 HOXC8 IGF1 IL15 IL6ST ING2 INHBB INO80 INSIG2
ISM1 ITGA11 ITGA5 ITSN2 JARID2 JMY KAT7 KCNH1 KIAA0232 KLF5 KMT2A LBR LEPROTL1 LIN28B LINC02860 LIPA LMAN1 LRP2 LRRC41 LYRM2 LYSMD2 MACIR MAF MAF1 MAFB
MAFG MAP3K4 MAP3K9 MAP4K2 MARCHF3 MED12L MEOX2 MGLL MIER1 MLLT10 MMD MMP15 MMS19 MNT MRAS MRPS10 MTF1 MTMR12 MTMR14 MXD1 NAT14 NCKIPSD NDP NEURL4 NFAT5
NFIX NHS NOL4 NOL4L NOVA2 NPEPL1 NPTN NPTX1 NR2C2AP NRARP NRAS NRP1 NSD2 OBI1 OSBPL11 OTUD4 OTX2 OXSR1 PAG1 PBXIP1 PCYT1B PDE4D PDE5A PDK4 PHAX
PHF24 PIK3C2A PIK3R3 PITPNM2 PNPLA2 PNPLA6 PPP1R10 PPP1R9B PPP2R5E PPP6R1 PRKAA1 PRNP PRRG1 PTCD3 PTEN PTGR3 QKI RAB34 RASAL1 RASSF8 RC3H1 RGMA RUBCN S1PR1 SAMTOR
SBF2 SERBP1 SESN2 SESTD1 SGCB SH3PXD2A SIK1 SLC16A6 SLC24A2 SLC2A1 SLC30A9 SLC71A2 SLC7A5 SLF2 SMS SNAP91 SNN SNRK SNX3 SOS1 SOS2 SPIRE1 SRSF11 ST18 STARD13
STOX2 STX3 STX6 SUGT1 SYNJ1 SYT2 TANC1 TBC1D5 TBL1XR1 TBPL1 TEK TET2 TGFA TGFB2 TGIF2 TIMM8A TMED7 TMEM11 TMEM121B TMEM170A TMEM266 TMEM52B TMEM54 TMEM9B TNPO1
TNRC6A TNRC6C TOMM70 TRAK2 TRIP12 TTBK2 TTC38 TXLNG UBA6 UBAP2L UBE3B UBN2 UCP3 UNC79 USP32 USP4 USP48 USP6 VCF1 VCF2 VMP1 VSIG10 WDR20 WNT1 XPO4
YTHDC2 YWHAB ZBED4 ZCCHC2 ZDHHC17 ZDHHC2 ZDHHC7 ZFYVE26 ZNF268 ZNF274 ZNF821 ZNRF1
